# poly(A)-dependent snoRNA 3'-end processing

Organism: Arabidopsis thaliana
Source: Gene Ontology annotations
Aspect: biological process
Evidence codes: IBA biological aspect of ancestor

Any process involved in forming the mature 3' end of a snoRNA molecule linked to prior polyadenylation of the 3'-end of the precursor snoRNA.

Genes annotated directly: involved in, IBA (8):
AT3G46210 AT2G32415 AT5G35910 RRP41 RRP4 RRP41L AT1G54440 AT2G07110

Identifier: GO:0071051
Synonyms: polyadenylation-dependent snoRNA 3'-end processing
Parent terms: is a sno(s)RNA 3'-end processing
